# cervical cancer

Organism: Mus musculus
Source: Alliance of Genome Resources disease annotations
Evidence codes: IEA electronic annotation

A female reproductive organ cancer that is located in the cervix.

Associated genes (91):
- Ang (angiogenin, ribonuclease, RNase A family, 5): marker via orthology, IEA based on ANG (Hsa)
- Ang2 (angiogenin, ribonuclease A family, member 2): marker via orthology, IEA based on ANG (Hsa)
- Ang3 (angiogenin, ribonuclease A family, member 3): marker via orthology, IEA based on ANG (Hsa)
- Ang4 (angiogenin, ribonuclease A family, member 4): marker via orthology, IEA based on ANG (Hsa)
- Ang5 (angiogenin, ribonuclease A family, member 5): marker via orthology, IEA based on ANG (Hsa)
- Ang6 (angiogenin, ribonuclease A family, member 6): marker via orthology, IEA based on ANG (Hsa)
- Apex1 (apurinic/apyrimidinic endonuclease 1): marker via orthology, IEA based on APEX1 (Hsa)
- Bcl2l1 (BCL2-like 1): marker via orthology, IEA based on BCL2L1 (Hsa)
- Birc2 (baculoviral IAP repeat-containing 2): marker via orthology, IEA based on BIRC2 (Hsa)
- Brca1 (breast cancer 1, early onset): implicated via orthology, IEA based on BRCA1 (Hsa)
- Bsg (basigin): marker via orthology, IEA based on BSG (Hsa)
- Casp3 (caspase 3): marker via orthology, IEA based on CASP3 (Hsa)
- Ccnb1 (cyclin B1): marker via orthology, IEA based on CCNB1 (Hsa)
- Cd55 (CD55 molecule, decay accelerating factor for complement): marker via orthology, IEA based on CD55 (Hsa)
- Cd55b (CD55 molecule, decay accelerating factor for complement B): marker via orthology, IEA based on CD55 (Hsa)
- Cdc25a (cell division cycle 25A): implicated via orthology, IEA based on CDC25A (Hsa)
- Cdc25c (cell division cycle 25C): marker via orthology, IEA based on CDC25C (Hsa)
- Cdh13 (cadherin 13): implicated via orthology, IEA based on CDH13 (Hsa)
- Cdk1 (cyclin dependent kinase 1): implicated via orthology, IEA based on CDK1 (Hsa)
- Ebag9 (estrogen receptor-binding fragment-associated gene 9): marker via orthology, IEA based on EBAG9 (Hsa)
- Erbb4 (erb-b2 receptor tyrosine kinase 4): marker via orthology, IEA based on ERBB4 (Hsa)
- Fanca (Fanconi anemia, complementation group A): implicated via orthology, IEA based on FANCA (Hsa)
- Gstm1 (glutathione S-transferase, mu 1): implicated via orthology, IEA based on GSTM1 (Hsa)
- Gstm2 (glutathione S-transferase, mu 2): implicated via orthology, IEA based on GSTM1 (Hsa)
- Gstm3 (glutathione S-transferase, mu 3): implicated via orthology, IEA based on GSTM1 (Hsa)
- Gstm6 (glutathione S-transferase, mu 6): implicated via orthology, IEA based on GSTM1 (Hsa)
- Gstt1 (glutathione S-transferase, theta 1): implicated via orthology, IEA based on GSTT1 (Hsa)
- H2-Ab1 (histocompatibility 2, class II antigen A, beta 1): implicated via orthology, IEA based on HLA-DQB1 (Hsa)
- H2-D1 (histocompatibility 2, D region locus 1): implicated via orthology, IEA based on HLA-B (Hsa)
- H2-K1 (histocompatibility 2, K1, K region): implicated via orthology, IEA based on HLA-B (Hsa)
- H2-L (histocompatibility 2, D region locus L): implicated via orthology, IEA based on HLA-B (Hsa)
- H2-M10.1 (histocompatibility 2, M region locus 10.1): implicated via orthology, IEA based on HLA-B (Hsa)
- H2-M10.2 (histocompatibility 2, M region locus 10.2): implicated via orthology, IEA based on HLA-B (Hsa)
- H2-M10.4 (histocompatibility 2, M region locus 10.4): implicated via orthology, IEA based on HLA-B (Hsa)
- H2-M2 (histocompatibility 2, M region locus 2): implicated via orthology, IEA based on HLA-B (Hsa)
- H2-M3 (histocompatibility 2, M region locus 3): implicated via orthology, IEA based on HLA-B (Hsa)
- H2-Q1 (histocompatibility 2, Q region locus 1): implicated via orthology, IEA based on HLA-B (Hsa)
- H2-Q10 (histocompatibility 2, Q region locus 10): implicated via orthology, IEA based on HLA-B (Hsa)
- H2-Q2 (histocompatibility 2, Q region locus 2): implicated via orthology, IEA based on HLA-B (Hsa)
- H2-Q4 (histocompatibility 2, Q region locus 4): implicated via orthology, IEA based on HLA-B (Hsa)
- H2-Q6 (histocompatibility 2, Q region locus 6): implicated via orthology, IEA based on HLA-B (Hsa)
- H2-Q7 (histocompatibility 2, Q region locus 7): implicated via orthology, IEA based on HLA-B (Hsa)
- H2-Q8 (histocompatibility 2, Q region locus 8): implicated via orthology, IEA based on HLA-B (Hsa)
- H2-T23 (histocompatibility 2, T region locus 23): implicated via orthology, IEA based on HLA-B (Hsa)
- Hnrnpc (heterogeneous nuclear ribonucleoprotein C): marker via orthology, IEA based on HNRNPC (Hsa)
- Hoxb13 (homeobox B13): marker via orthology, IEA based on HOXB13 (Hsa)
- Hras (Hras proto-oncogene, GTPase): implicated via orthology, IEA based on Ras85D (Dme)
- Hspa8 (heat shock protein family A (Hsp70) member 8): marker via orthology, IEA based on HSPA8 (Hsa)
- Igf1r (insulin-like growth factor I receptor): implicated via orthology, IEA based on InR (Dme)
- Il10 (interleukin 10): marker via orthology, IEA based on IL10 (Hsa)
- Il1b (interleukin 1 beta): implicated via orthology, IEA based on IL1B (Hsa)
- Insr (insulin receptor): implicated via orthology, IEA based on InR (Dme)
- Insrr (insulin receptor-related receptor): implicated via orthology, IEA based on InR (Dme)
- Kdm3a (lysine (K)-specific demethylase 3A): implicated via orthology, IEA based on KDM3A (Hsa)
- Kmt2a (lysine (K)-specific methyltransferase 2A): implicated via orthology, IEA based on KMT2A (Hsa)
- Kmt2e (lysine (K)-specific methyltransferase 2E): implicated via orthology, IEA based on KMT2E (Hsa)
- Kras (Kras proto-oncogene, GTPase): implicated via orthology, IEA based on Ras85D (Dme)
- Map2k3 (mitogen-activated protein kinase kinase 3): implicated via orthology, IEA based on MAP2K3 (Hsa)
- Map2k6 (mitogen-activated protein kinase kinase 6): implicated via orthology, IEA based on MAP2K6 (Hsa)
- Mdc1 (mediator of DNA damage checkpoint 1): marker via orthology, IEA based on MDC1 (Hsa)
- Med4 (mediator complex subunit 4): marker via orthology, IEA based on MED4 (Hsa)
- Mir152 (microRNA 152): marker via orthology, IEA based on MIR152 (Hsa)
- Mmp13 (matrix metallopeptidase 13): marker via orthology, IEA based on MMP13 (Hsa)
- Mmp1a (matrix metallopeptidase 1a (interstitial collagenase)): implicated via orthology, IEA based on MMP1 (Hsa)
- Mmp1b (matrix metallopeptidase 1b (interstitial collagenase)): implicated via orthology, IEA based on MMP1 (Hsa)
- Mthfr (methylenetetrahydrofolate reductase): implicated via orthology, IEA based on MTHFR (Hsa)
- Ndufs6 (NADH:ubiquinone oxidoreductase core subunit S6): implicated via orthology, IEA based on NDUFS6 (Hsa)
- Notch1 (notch 1): implicated via orthology, IEA based on N (Dme)
- Notch2 (notch 2): implicated via orthology, IEA based on N (Dme)
- Notch3 (notch 3): implicated via orthology, IEA based on N (Dme)
- Nras (Nras proto-oncogene, GTPase): marker via orthology, IEA based on NRAS (Hsa) | implicated via orthology, IEA based on Ras85D (Dme)
- Pgm3 (phosphoglucomutase 3): marker via orthology, IEA based on PGM3 (Hsa)
- Prkn (parkin RBR E3 ubiquitin protein ligase): marker via orthology, IEA based on PRKN (Hsa)
- Ptk2 (PTK2 protein tyrosine kinase 2): marker via orthology, IEA based on PTK2 (Hsa)
- Ptpn11 (protein tyrosine phosphatase, non-receptor type 11): marker via orthology, IEA based on PTPN11 (Hsa)
- Ptpn6 (protein tyrosine phosphatase, non-receptor type 6): marker via orthology, IEA based on PTPN6 (Hsa)
- Rassf1 (Ras association (RalGDS/AF-6) domain family member 1): implicated via orthology, IEA based on RASSF1 (Hsa)
- Sf3b4 (splicing factor 3b, subunit 4): marker via orthology, IEA based on SF3B4 (Hsa) | implicated via orthology, IEA based on SF3B4 (Hsa)
- Smad2 (SMAD family member 2): implicated via orthology, IEA based on SMAD2 (Hsa)
- Smad4 (SMAD family member 4): marker via orthology, IEA based on SMAD4 (Hsa)
- Sos1 (SOS Ras/Rac guanine nucleotide exchange factor 1): marker via orthology, IEA based on SOS1 (Hsa)
- Spag5 (sperm associated antigen 5): marker via orthology, IEA based on SPAG5 (Hsa)
- Tap1 (transporter 1, ATP-binding cassette, sub-family B (MDR/TAP)): implicated via orthology, IEA based on TAP1 (Hsa)
- Tap2 (transporter 2, ATP-binding cassette, sub-family B (MDR/TAP)): implicated via orthology, IEA based on TAP2 (Hsa)
- Timp4 (tissue inhibitor of metalloproteinase 4): marker via orthology, IEA based on TIMP4 (Hsa)
- Tnf (tumor necrosis factor): implicated via orthology, IEA based on TNF (Hsa)
- Tnfrsf10b (tumor necrosis factor receptor superfamily, member 10b): implicated via orthology, IEA based on TNFRSF10A (Hsa)
- Trp73 (transformation related protein 73): implicated via orthology, IEA based on TP73 (Hsa)
- Ube3a (ubiquitin protein ligase E3A): implicated via orthology, IEA based on UBE3A (Hsa)
- Xrcc1 (X-ray repair complementing 1): implicated via orthology, IEA based on XRCC1 (Hsa)
- Zfhx3 (zinc finger homeobox 3): marker via orthology, IEA based on ZFHX3 (Hsa)

Further genes annotated to more specific terms (37):
- Tnfrsf4 (tumor necrosis factor receptor superfamily, member 4)
- Tymp (thymidine phosphorylase)
- H19 (H19, imprinted maternally expressed transcript)
- Pdpn (podoplanin)
- Fgf7 (fibroblast growth factor 7)
- Mir31 (microRNA 31)
- Tk1 (thymidine kinase 1)
- Fos (Fos proto-oncogene, AP-1 transcription factor subunit)
- Ccl22 (C-C motif chemokine ligand 22)
- Bag1 (BCL2-associated athanogene 1)
- Efemp2 (epidermal growth factor-containing fibulin-like extracellular matrix protein 2)
- Ccr4 (C-C motif chemokine receptor 4)
- Csf1r (colony stimulating factor 1 receptor)
- Ptgs1 (prostaglandin-endoperoxide synthase 1)
- Erap1 (endoplasmic reticulum aminopeptidase 1)
- Tff1 (trefoil factor 1)
- Mgmt (O-6-methylguanine-DNA methyltransferase)
- Spink1 (serine peptidase inhibitor, Kazal type 1)
- Ccnd3 (cyclin D3)
- Adar (adenosine deaminase, RNA-specific)
- Tnfsf4 (tumor necrosis factor (ligand) superfamily, member 4)
- Stk11 (serine/threonine kinase 11)
- Foxp3 (forkhead box P3)
- Tfrc (transferrin receptor)
- Brip1 (BRCA1 interacting protein C-terminal helicase 1)
- Fosl1 (fos-like antigen 1)
- Cd9 (CD9 antigen)
- Timp2 (tissue inhibitor of metalloproteinase 2)
- Bax (BCL2-associated X protein)
- Tsg101 (tumor susceptibility gene 101)
- Tmbim6 (transmembrane BAX inhibitor motif containing 6)
- Smad3 (SMAD family member 3)
- Sparc (secreted acidic cysteine rich glycoprotein)
- Trp53 (transformation related protein 53)
- Cd82 (CD82 antigen)
- Fgfr3 (fibroblast growth factor receptor 3)
- Bak1 (BCL2-antagonist/killer 1)

Identifier: DOID:4362
Synonyms: cancer of cervix; cancer of the cervix; cancer of the uterine cervix; cervix cancer; cervix cancers; cervix uteri cancer
Parent terms: is a uterine cancer; is a Uterine Cervical Neoplasms
Child terms with annotated genes: cervix carcinoma (46)
